# negative regulation of reactive oxygen species metabolic process

Organism: Homo sapiens
Source: Harmonizome dataset GO Biological Process Annotations
Set type: biological process
Association: gene-biological process associations from curated gene annotations
Measurement: association by literature curation

Any process that stops, prevents or reduces the frequency, rate or extent of reactive oxygen species metabolic process. (Gene Ontology, GO_2000378)

Genes (31):
SIRT2, AATF, SLC18A2, TP53, PAX2, ATP2B4, HDAC6, MT3, MYCN, TRAP1, IL10, GLA, HP, MMP3, BRCA1, TFAP2A, TIGAR, PTGIS, CD34, CRYAB, PINK1, IL4, PLIN5, ACP5, BIRC3,
MPV17L, PRKN, ZC3H12A, TSPO, SIRT5, CAV1

Link: http://amigo.geneontology.org/amigo/term/GO:2000378
